Organism: Homo sapiens
Source: MSigDB 2026.2.Hs, GO biological process

Members (58):
RAPGEF3, DMAP1, NCBP2, ZC3H12A, UBR5, TPR, LEP, XBP1, KHDRBS1, CDH1, LINC01134, SIRT6, TARDBP, PRKD1, BAG3, GSK3B, CHP2, TGFB1, FAM170A, MDM2, IL1B, CAMK1, EFCAB7, NEDD4, YWHAE,
IPO5, GAS6, PRP4K, RAN, ANP32B, RBM22, AKT1, MLLT6, NRDE2, PIK3R1, HDAC3, XPO4, HSP90AA1, EMD, JUP, PRKCD, MAVS, SFN, FLNA, CDK1, HYAL2, ECT2, HCLS1, CPSF6, ZPR1,
ZIC1, DHX9, PIK3R2, RIOK2, TRIM28, EP300, SMAD3, JAK2

Gene set: GOBP_POSITIVE_REGULATION_OF_NUCLEOCYTOPLASMIC_TRANSPORT
positive regulation of nucleocytoplasmic transport
Exact source: GO:0046824
